Elevated urinary indican level
Homo sapiens, Human Phenotype Ontology gene annotations

Detection of indican in the urine. Urinary indican concentration may be elevated in small bowel bacterial overgrowth. Indican is produced by bacterial deconjugation of dietary tryptophan to indole which is absorbed at all levels of the intestine, but principally from the small bowel.

Identifier: HP:6000130
Parent terms: is a Abnormal urine metabolite level

Genes with this phenotype in their diseases (2):
- CLTRN (collectrin, amino acid transport regulator): Hartnup disease (ORPHA:2116, frequent)
- SLC6A19 (solute carrier family 6 member 19): Hartnup disease (ORPHA:2116, frequent)
